# MHC class II protein binding

Organism: Macaca mulatta
Source: Gene Ontology annotations
Aspect: molecular function
Evidence codes: IBA biological aspect of ancestor; IEA electronic annotation

Binding to a major histocompatibility complex class II molecule; a set of molecules displayed on cell surfaces that are responsible for lymphocyte recognition and antigen presentation.

Genes annotated directly (1):
- CD74 (CD74 molecule): enables, IEA; IBA

Genes annotated directly: enables, IEA (5):
- CD4 (CD4 molecule)
- CD81 (CD81 molecule)
- COL2A1 (collagen type II alpha 1 chain)
- FCRL6 (Fc receptor like 6)
- LAG3 (lymphocyte activating 3)

Identifier: GO:0042289
Synonyms: major histocompatibility complex class II binding
Parent terms: is a MHC protein binding
Child terms with annotated genes: MHC class II protein binding, via antigen binding groove (1)
